Disease: Periventricular Nodular Heterotopia 4
Species: Rattus norvegicus
Database: Rat Genome Database disease ontology annotations
Identifier: DOID:9005082
Synonyms: Periventricular heterotopia, Ehlers-Danlos variant; PVNH4
Parent terms: is a periventricular nodular heterotopia; is a X-linked monogenic disease
Evidence codes: ISO sequence orthology

Genes annotated directly (1):
- Flna (filamin A): ISO from ClinVar PMID:10982489; ISO from CTD PMID:15668422
